Organism: Danio rerio
Source: Alliance of Genome Resources disease annotations
Evidence codes: IEA electronic annotation

Associated genes (272):
- abcc2: marker via orthology, IEA based on ABCC2 (Hsa)
- abcc3: marker via orthology, IEA based on ABCC3 (Hsa)
- abcc5: marker via orthology, IEA based on ABCC5 (Hsa)
- acvr1ba: implicated via orthology, IEA based on ACVR1B (Hsa)
- acvr1bb (activin A receptor type 1Bb): implicated via orthology, IEA based on ACVR1B (Hsa)
- acvr1l: marker via orthology, IEA based on ACVR1 (Hsa)
- acvr2aa: marker via orthology, IEA based on ACVR2A (Hsa)
- acvr2ab: marker via orthology, IEA based on ACVR2A (Hsa)
- adam15: marker via orthology, IEA based on ADAM15 (Hsa)
- adam9a: marker via orthology, IEA based on ADAM9 (Hsa)
- adam9b: marker via orthology, IEA based on ADAM9 (Hsa)
- adgre5b.2: marker via orthology, IEA based on ADGRE5 (Hsa)
- adgre5b.3: marker via orthology, IEA based on ADGRE5 (Hsa)
- adh5l: implicated via orthology, IEA based on ADH1C (Hsa)
- adh8a: implicated via orthology, IEA based on ADH1C (Hsa)
- adh8b: implicated via orthology, IEA based on ADH1C (Hsa)
- adma: implicated via orthology, IEA based on ADM (Hsa)
- admb: implicated via orthology, IEA based on ADM (Hsa)
- agr2: marker via orthology, IEA based on AGR2 (Hsa)
- agtr2 (angiotensin II receptor, type 2): marker via orthology, IEA based on AGTR2 (Hsa)
- ahr1a: marker via orthology, IEA based on AHR (Hsa)
- ahr1b: marker via orthology, IEA based on AHR (Hsa)
- akt1: marker via orthology, IEA based on AKT1 (Hsa) | implicated via orthology, IEA based on AKT1 (Hsa)
- aldh2.1: implicated via orthology, IEA based on ALDH2 (Hsa)
- aldh2.2: implicated via orthology, IEA based on ALDH2 (Hsa)
- alox5a: marker via orthology, IEA based on ALOX5 (Hsa)
- alox5b.1: marker via orthology, IEA based on ALOX5 (Hsa)
- alox5b.2: marker via orthology, IEA based on ALOX5 (Hsa)
- alox5b.3: marker via orthology, IEA based on ALOX5 (Hsa)
- anxa1a: implicated via orthology, IEA based on ANXA1 (Hsa)
- anxa1b: implicated via orthology, IEA based on ANXA1 (Hsa)
- anxa1c: implicated via orthology, IEA based on ANXA1 (Hsa)
- anxa1d: implicated via orthology, IEA based on ANXA1 (Hsa)
- apaf1: marker via orthology, IEA based on APAF1 (Hsa)
- apc: implicated via orthology, IEA based on APC (Hsa)
- apoa1a: marker via orthology, IEA based on APOA1 (Hsa)
- apoa1b: marker via orthology, IEA based on APOA1 (Hsa)
- apoa4a: marker via orthology, IEA based on APOA4 (Hsa)
- apoa4b.1: marker via orthology, IEA based on APOA4 (Hsa)
- apoa4b.2: marker via orthology, IEA based on APOA4 (Hsa)
- apoa4b.3: marker via orthology, IEA based on APOA4 (Hsa)
- apoea: marker via orthology, IEA based on APOE (Hsa)
- apoeb: marker via orthology, IEA based on APOE (Hsa)
- arpc1a (actin related protein 2/3 complex, subunit 1A): implicated via orthology, IEA based on ARPC1A (Hsa)
- atm: implicated via orthology, IEA based on ATM (Hsa) | marker via orthology, IEA based on ATM (Hsa)
- atr: implicated via orthology, IEA based on ATR (Hsa)
- atrx: marker via orthology, IEA based on ATRX (Hsa)
- b3galt10.1: marker via orthology, IEA based on B3GALT5 (Hsa)
- b3galt8: marker via orthology, IEA based on B3GALT5 (Hsa)
- bada: implicated via orthology, IEA based on BAD (Hsa)
- badb (BCL2 associated agonist of cell death b): implicated via orthology, IEA based on BAD (Hsa)
- bag3 (BAG cochaperone 3): marker via orthology, IEA based on BAG3 (Hsa)
- bag4: marker via orthology, IEA based on BAG4 (Hsa)
- bcl2l1: implicated via orthology, IEA based on BCL2L1 (Hsa)
- bida: implicated via orthology, IEA based on BID (Hsa)
- bmi1a: marker via orthology, IEA based on BMI1 (Hsa)
- bmi1b: marker via orthology, IEA based on BMI1 (Hsa)
- braf: implicated via orthology, IEA based on BRAF (Hsa)
- brca2: implicated via orthology, IEA based on BRCA2 (Hsa)
- bub1ba: marker via orthology, IEA based on BUB1B (Hsa)
- bub1bb: marker via orthology, IEA based on BUB1B (Hsa)
- cacybp: marker via orthology, IEA based on CACYBP (Hsa)
- cap1: marker via orthology, IEA based on CAP1 (Hsa)
- capn10: implicated via orthology, IEA based on CAPN10 (Hsa)
- casp8: implicated via orthology, IEA based on CASP8 (Hsa)
- casp9: implicated via orthology, IEA based on CASP9 (Hsa)
- cat: marker via orthology, IEA based on CAT (Hsa)
- cbx7a: marker via orthology, IEA based on CBX7 (Hsa)
- cbx7b: marker via orthology, IEA based on CBX7 (Hsa)
- cckar (cholecystokinin A receptor): marker via orthology, IEA based on CCKAR (Hsa)
- cckbra: implicated via orthology, IEA based on CCKBR (Hsa)
- cckbrb: implicated via orthology, IEA based on CCKBR (Hsa); IEA based on Cckbr (Rno) | marker via orthology, IEA based on Cckbr (Rno)
- ccl20a.3: marker via orthology, IEA based on CCL20 (Hsa)
- ccl20a.4: marker via orthology, IEA based on CCL20 (Hsa)
- ccl20b: marker via orthology, IEA based on CCL20 (Hsa)
- ccl20l: marker via orthology, IEA based on CCL20 (Hsa)
- ccnd1 (cyclin D1): implicated via orthology, IEA based on CCND1 (Hsa) | marker via orthology, IEA based on CCND1 (Hsa)
- ccng1: implicated via orthology, IEA based on CCNG1 (Hsa)
- ccr11.1: marker via orthology, IEA based on CCR4 (Hsa)
- ccr2 (C-C motif chemokine receptor 2): marker via orthology, IEA based on CCR4 (Hsa)
- cdc42: marker via orthology, IEA based on CDC42 (Hsa)
- cdk4: marker via orthology, IEA based on CDK4 (Hsa), Cdk4 (Rno)
- cdkn2: implicated via orthology, IEA based on CDKN2A (Hsa)
- cftr: implicated via orthology, IEA based on CFTR (Hsa)
- chek1: implicated via orthology, IEA based on CHEK1 (Hsa)
- cldn28: marker via orthology, IEA based on CLDN4 (Hsa)
- cldn29: marker via orthology, IEA based on CLDN4 (Hsa)
- cldn30: marker via orthology, IEA based on CLDN4 (Hsa)
- cldna: marker via orthology, IEA based on CLDN4 (Hsa)
- cldnb: marker via orthology, IEA based on CLDN4 (Hsa)
- cldnd: marker via orthology, IEA based on CLDN4 (Hsa)
- cldne: marker via orthology, IEA based on CLDN4 (Hsa)
- cldng: marker via orthology, IEA based on CLDN4 (Hsa)
- cxcr4a: marker via orthology, IEA based on CXCR4 (Hsa)
- cxcr4b: marker via orthology, IEA based on CXCR4 (Hsa)
- cycsa: implicated via orthology, IEA based on CYCS (Hsa)
- cycsb: implicated via orthology, IEA based on CYCS (Hsa)
- cyp17a1: implicated via orthology, IEA based on CYP17A1 (Hsa)
- cyp17a2: implicated via orthology, IEA based on CYP17A1 (Hsa)
- daxx: marker via orthology, IEA based on DAXX (Hsa)
- dnmt1: marker via orthology, IEA based on DNMT1 (Hsa)
- dpyda: marker via orthology, IEA based on DPYD (Hsa) | implicated via orthology, IEA based on DPYD (Hsa)
- dpydb: implicated via orthology, IEA based on DPYD (Hsa) | marker via orthology, IEA based on DPYD (Hsa)
- e2f1: marker via orthology, IEA based on E2f1 (Rno)
- egf: marker via orthology, IEA based on EGF (Hsa)
- egfra: implicated via orthology, IEA based on EGFR (Hsa)
- egfrb: implicated via orthology, IEA based on EGFR (Hsa)
- eif4a3: marker via orthology, IEA based on EIF4A3 (Hsa)
- epha3: implicated via orthology, IEA based on EPHA3 (Hsa)
- epx: implicated via orthology, IEA based on MPO (Hsa)
- ercc1: implicated via orthology, IEA based on ERCC1 (Hsa)
- ercc2: implicated via orthology, IEA based on ERCC2 (Hsa)
- ercc4: implicated via orthology, IEA based on ERCC4 (Hsa)
- ezh2: marker via orthology, IEA based on Ezh2 (Rno)
- fanca: implicated via orthology, IEA based on FANCA (Hsa)
- fancc: implicated via orthology, IEA based on FANCC (Hsa)
- fancg: implicated via orthology, IEA based on FANCG (Hsa)
- faslg: implicated via orthology, IEA based on FASLG (Hsa) | marker via orthology, IEA based on FASLG (Hsa)
- fgf2: marker via orthology, IEA based on FGF2 (Hsa)
- fscn1a: marker via orthology, IEA based on FSCN1 (Hsa)
- fscn1b: marker via orthology, IEA based on FSCN1 (Hsa)
- gbgt1l1: implicated via orthology, IEA based on ABO (Hsa)
- gbgt1l9: implicated via orthology, IEA based on ABO (Hsa)
- gdnfa: marker via orthology, IEA based on GDNF (Hsa)
- gdnfb (glial cell derived neurotrophic factor b): marker via orthology, IEA based on GDNF (Hsa)
- gnas: marker via orthology, IEA based on GNAS (Hsa)
- gstp1.1: implicated via orthology, IEA based on GSTP1 (Hsa)
- gstp1.2: implicated via orthology, IEA based on GSTP1 (Hsa)
- hdac1: marker via orthology, IEA based on HDAC1 (Hsa)
- hgfa: marker via orthology, IEA based on HGF (Hsa)
- hgfb: marker via orthology, IEA based on HGF (Hsa)
- hs3st2: implicated via orthology, IEA based on HS3ST2 (Hsa)
- hspb1: implicated via orthology, IEA based on HSPB1 (Hsa)
- icam3: marker via orthology, IEA based on ICAM1 (Hsa)
- ifng1: marker via orthology, IEA based on IFNG (Hsa)
- ifng1r: marker via orthology, IEA based on IFNG (Hsa)
- igf1: implicated via orthology, IEA based on IGF1 (Hsa)
- igf1ra: implicated via orthology, IEA based on IGF1R (Hsa)
- igf1rb: implicated via orthology, IEA based on IGF1R (Hsa)
- il10: implicated via orthology, IEA based on IL10 (Hsa) | marker via orthology, IEA based on IL10 (Hsa)
- il13 (interleukin 13): implicated via orthology, IEA based on IL13 (Hsa) | marker via orthology, IEA based on IL13 (Hsa)
- il13ra2: implicated via orthology, IEA based on IL13RA2 (Hsa)
- il1b: marker via orthology, IEA based on IL1B (Hsa) | implicated via orthology, IEA based on IL1B (Hsa)
- il4: marker via orthology, IEA based on IL4 (Hsa) | implicated via orthology, IEA based on IL4 (Hsa)
- il4r.1: marker via orthology, IEA based on IL4R (Hsa)
- il6: marker via orthology, IEA based on IL6 (Hsa)
- ilk: implicated via orthology, IEA based on ILK (Hsa)
- ins: implicated via orthology, IEA based on INS (Hsa)
- insb: implicated via orthology, IEA based on INS (Hsa)
- itga11a: implicated via orthology, IEA based on ITGA11 (Hsa)
- itga11b (integrin subunit alpha 11b): implicated via orthology, IEA based on ITGA11 (Hsa)
- itga4: implicated via orthology, IEA based on ITGA4 (Hsa)
- itga9: implicated via orthology, IEA based on ITGA9 (Hsa)
- kdr (kinase insert domain receptor (a type III receptor tyrosine kinase)): implicated via orthology, IEA based on KDR (Hsa)
- kras: implicated via orthology, IEA based on KRAS (Hsa)
- l1cama: implicated via orthology, IEA based on L1CAM (Hsa)
- l1camb: implicated via orthology, IEA based on L1CAM (Hsa)
- lig3: implicated via orthology, IEA based on LIG3 (Hsa)
- lig4: implicated via orthology, IEA based on LIG4 (Hsa)
- lum: marker via orthology, IEA based on LUM (Hsa)
- manf: implicated via orthology, IEA based on MANF (Hsa)
- map2k4a: implicated via orthology, IEA based on MAP2K4 (Hsa)
- map2k4b (mitogen-activated protein kinase kinase 4b): implicated via orthology, IEA based on MAP2K4 (Hsa)
- men1: implicated via orthology, IEA based on MEN1 (Hsa)
- met: marker via orthology, IEA based on Met (Rno); IEA based on MET (Hsa)
- mgat4a: marker via orthology, IEA based on MGAT4A (Hsa)
- mgmt: marker via orthology, IEA based on MGMT (Hsa)
- mki67: marker via orthology, IEA based on MKI67 (Hsa) | implicated via orthology, IEA based on MKI67 (Hsa)
- mmp2: marker via orthology, IEA based on MMP2 (Hsa)
- mmp9: marker via orthology, IEA based on MMP9 (Hsa)
- mpx: implicated via orthology, IEA based on MPO (Hsa)
- mslna: marker via orthology, IEA based on MSLN (Hsa)
- mslnb (mesothelin b): marker via orthology, IEA based on MSLN (Hsa)
- mtap: marker via orthology, IEA based on MTAP (Hsa)
- mthfr: implicated via orthology, IEA based on MTHFR (Hsa)
- mtor: implicated via orthology, IEA based on Mtor (Rno)
- mtr: implicated via orthology, IEA based on MTR (Hsa)
- mtrr: implicated via orthology, IEA based on MTRR (Hsa)
- muc5d: marker via orthology, IEA based on MUC5AC (Hsa)
- nap1l1 (nucleosome assembly protein 1-like 1): implicated via orthology, IEA based on NAP1L1 (Hsa)
- ncam1a: implicated via orthology, IEA based on NCAM1 (Hsa) | marker via orthology, IEA based on NCAM1 (Hsa)
- ncam1b: implicated via orthology, IEA based on NCAM1 (Hsa) | marker via orthology, IEA based on NCAM1 (Hsa)
- ngfra: marker via orthology, IEA based on NGFR (Hsa)
- ngfrb: marker via orthology, IEA based on NGFR (Hsa)
- nos2a: marker via orthology, IEA based on NOS2 (Hsa)
- nos2b: marker via orthology, IEA based on NOS2 (Hsa)
- ntrk1: marker via orthology, IEA based on NTRK1 (Hsa)
- nuf2: marker via orthology, IEA based on NUF2 (Hsa)
- ogg1: implicated via orthology, IEA based on OGG1 (Hsa)
- paf1: implicated via orthology, IEA based on PAF1 (Sce)
- palb2: implicated via orthology, IEA based on PALB2 (Hsa)
- palld: implicated via orthology, IEA based on PALLD (Hsa)
- pdgfra: marker via orthology, IEA based on PDGFRA (Hsa)
- pfn1: marker via orthology, IEA based on PFN1 (Hsa)
- polb: implicated via orthology, IEA based on POLB (Hsa)
- pparda: marker via orthology, IEA based on PPARD (Hsa)
- ppardb: marker via orthology, IEA based on PPARD (Hsa)
- pparg: implicated via orthology, IEA based on PPARG (Hsa)
- ptch1: marker via orthology, IEA based on PTCH1 (Hsa)
- ptgs2a: implicated via orthology, IEA based on PTGS2 (Hsa) | marker via orthology, IEA based on PTGS2 (Hsa)
- ptgs2b: marker via orthology, IEA based on PTGS2 (Hsa) | implicated via orthology, IEA based on PTGS2 (Hsa)
- rabl3: implicated via orthology, IEA based on RABL3 (Hsa)
- rad51: marker via orthology, IEA based on Rad51 (Rno)
- rad54l: implicated via orthology, IEA based on RAD54L (Hsa)
- rap1gapa: marker via orthology, IEA based on RAP1GAP (Hsa)
- rap1gapb: marker via orthology, IEA based on RAP1GAP (Hsa)
- recql: implicated via orthology, IEA based on RECQL (Hsa)
- rela: marker via orthology, IEA based on RELA (Hsa)
- ret: marker via orthology, IEA based on RET (Hsa)
- rnasel2: marker via orthology, IEA based on ANG (Hsa)
- rnasel3: marker via orthology, IEA based on ANG (Hsa)
- rrm2: implicated via orthology, IEA based on RRM2 (Hsa)
- runx3: implicated via orthology, IEA based on RUNX3 (Hsa)
- rxraa: implicated via orthology, IEA based on RXRA (Hsa)
- rxrab: implicated via orthology, IEA based on RXRA (Hsa)
- sel1l: implicated via orthology, IEA based on SEL1L (Hsa)
- serpina1: marker via orthology, IEA based on SERPINA1 (Hsa)
- serpina1l: marker via orthology, IEA based on SERPINA1 (Hsa)
- sf3b4: marker via orthology, IEA based on SF3B4 (Hsa)
- si:dkey-78a14.4: implicated via orthology, IEA based on NAT1 (Hsa), NAT2 (Hsa); IEA based on NAT1 (Hsa)
- si:dkey-78a14.5: implicated via orthology, IEA based on NAT1 (Hsa); IEA based on NAT1 (Hsa), NAT2 (Hsa)
- si:rp71-1f1.5: implicated via orthology, IEA based on NAT1 (Hsa), NAT2 (Hsa); IEA based on NAT1 (Hsa)
- slco2b1: marker via orthology, IEA based on SLCO2B1 (Hsa)
- smad2: marker via orthology, IEA based on SMAD2 (Hsa)
- smad3a (SMAD family member 3a): implicated via orthology, IEA based on SMAD3 (Hsa)
- smad3b: implicated via orthology, IEA based on SMAD3 (Hsa)
- smad4a: implicated via orthology, IEA based on SMAD4 (Hsa)
- smad4b: implicated via orthology, IEA based on SMAD4 (Hsa)
- smad7 (SMAD family member 7): marker via orthology, IEA based on SMAD7 (Hsa)
- smo: marker via orthology, IEA based on SMO (Hsa)
- sncga: marker via orthology, IEA based on SNCG (Hsa)
- sncgb: marker via orthology, IEA based on SNCG (Hsa)
- snw1: implicated via orthology, IEA based on SNW1 (Hsa)
- sod1: marker via orthology, IEA based on SOD1 (Hsa)
- sod2: implicated via orthology, IEA based on SOD2 (Hsa) | marker via orthology, IEA based on SOD2 (Hsa)
- spp1: implicated via orthology, IEA based on SPP1 (Hsa)
- stk11: implicated via orthology, IEA based on STK11 (Hsa)
- tcf7l2 (transcription factor 7 like 2): implicated via orthology, IEA based on TCF7L2 (Hsa)
- tgfa: implicated via orthology, IEA based on Tgfa (Rno) | marker via orthology, IEA based on TGFA (Hsa)
- tgfb1a: marker via orthology, IEA based on TGFB1 (Hsa)
- tgfb1b: marker via orthology, IEA based on TGFB1 (Hsa)
- tgfbr2a: implicated via orthology, IEA based on TGFBR2 (Hsa) | marker via orthology, IEA based on TGFBR2 (Hsa)
- tgfbr2b: implicated via orthology, IEA based on TGFBR2 (Hsa) | marker via orthology, IEA based on TGFBR2 (Hsa)
- thbs1a: implicated via orthology, IEA based on THBS1 (Hsa) | marker via orthology, IEA based on THBS1 (Hsa)
- thbs1b: marker via orthology, IEA based on THBS1 (Hsa) | implicated via orthology, IEA based on THBS1 (Hsa)
- tp53: implicated via orthology, IEA based on TP53 (Hsa)
- tymp: implicated via orthology, IEA based on TYMP (Hsa)
- uck2a: marker via orthology, IEA based on UCK2 (Hsa)
- uck2b: marker via orthology, IEA based on UCK2 (Hsa)
- ugt1a4: implicated via orthology, IEA based on UGT1A7 (Hsa)
- ugt1a5: implicated via orthology, IEA based on UGT1A7 (Hsa)
- ugt1b1: implicated via orthology, IEA based on UGT1A7 (Hsa)
- ugt1b2: implicated via orthology, IEA based on UGT1A7 (Hsa)
- ugt1b3: implicated via orthology, IEA based on UGT1A7 (Hsa)
- ugt1b4: implicated via orthology, IEA based on UGT1A7 (Hsa)
- ugt1b5 (UDP glucuronosyltransferase 1 family, polypeptide B5): implicated via orthology, IEA based on UGT1A7 (Hsa)
- ugt1b7: implicated via orthology, IEA based on UGT1A7 (Hsa)
- vcam1a: marker via orthology, IEA based on VCAM1 (Hsa)
- vcam1b: marker via orthology, IEA based on VCAM1 (Hsa)
- vhl: implicated via orthology, IEA based on VHL (Hsa)
- vhll: implicated via orthology, IEA based on VHL (Hsa)
- wnt9a: implicated via orthology, IEA based on WNT9A (Hsa)
- xpc: implicated via orthology, IEA based on XPC (Hsa)
- xpo1a: marker via orthology, IEA based on XPO1 (Hsa)
- xpo1b: marker via orthology, IEA based on XPO1 (Hsa)
- xrcc1: implicated via orthology, IEA based on XRCC1 (Hsa)
- xrcc2: implicated via orthology, IEA based on XRCC2 (Hsa)
- xrcc3: implicated via orthology, IEA based on XRCC3 (Hsa)
- zgc:101040: implicated via orthology, IEA based on NAT1 (Hsa), NAT2 (Hsa); IEA based on NAT1 (Hsa)
- zgc:103601: implicated via orthology, IEA based on NAT1 (Hsa), NAT2 (Hsa); IEA based on NAT1 (Hsa)
- zgc:113828: marker via orthology, IEA based on SERPINA1 (Hsa)
- zgc:77938: implicated via orthology, IEA based on ADH1C (Hsa)

Further genes annotated to more specific terms (110):
cd40, got1, zgc:158846, heatr1, ralaa, mapk9, smad10b, tmprss3b, gstt1b, chd3, calr3a, tp63, ly97.2, cd59b, rac1b, apoc1, anxa2b, si:ch211-196f2.3, pax6b, adgrb1b, ralba, tgfb3, pcsk1, mapk8a, cdk6,
fubp1, ace, ntrk3b, mapk3, pik3r2, foxm1, src, eif5a, cdkn1a, adam8b, cfhl5, cd59a, adgrb1a, pgfa, dact2, tgfbr1a, akr7a3, glipr2l, ccne2, mcm7, dnmt3bb.2, mapk8b, pld1b, anxa2a, ptprb,
plat, ralbp1, nras, hspa8, mycb, glipr2, nfkb1, myca, ralab, anxa5a, map2k1, rnf2, akt3b, krt8, vegfd, anxa5b, pgfb, mapk10, mdm2, vegfc, kdm2bb, ralbb, tp73, jak1, ccne1,
pms1, adam8a, hrasa, smad10a, mapk1, ptprmb, eif5a2, hrasb, tgfb2, dnmt3bb.3, tmprss3a, krt5, tgfbr1b, zgc:55558, rac1a, pld1a, ntrk3a, tsc2, pik3cg, pax6a, slc2a2, raf1a, raf1b, btc, kdm2ba,
calr, dnmt3bb.1, ace2, nme2b.1, gstt1a, ptprma, sstr1b, akt3a, ptprbl, dnmt3ba

Disease: pancreatic cancer
An endocrine gland cancer located in the pancreas.
Identifier: DOID:1793
Synonyms: cancer of pancreas; cancer of the pancreas; malignant neoplasm of body of pancreas; malignant neoplasm of head of pancreas; malignant neoplasm of tail of pancreas; pancreas cancer
Parent terms: is a endocrine gland cancer; is a Pancreatic Neoplasms
Child terms with annotated genes: malignant exocrine pancreas neoplasm (178); pancreatic endocrine carcinoma (11); islet cell tumor (15); non-functioning pancreatic endocrine tumor (2)
